# Elevated expression in Retinal amacrine cells (cell type) (part 2 of 2)

Organism: Homo sapiens
Source: Human Protein Atlas

Genes, continued:
- KLHL5: (cell type enhanced, 342.3 nCPM)
- KRTAP5-7: (cell type enhanced, 2.1 nCPM)
- KSR2: (cell type enhanced, 263.7 nCPM)
- KY (kyphoscoliosis peptidase): (cell type enhanced, 34.0 nCPM)
- LASP1NB: (cell type enhanced, 15.4 nCPM)
- LHFPL4: (cell type enhanced, 104.8 nCPM)
- LHFPL6: (cell type enhanced, 600.9 nCPM)
- LHX9: (group enriched, 60.7 nCPM)
- LINC02218: (group enriched, 18.4 nCPM)
- LINGO2: (cell type enhanced, 388.7 nCPM)
- LIX1: (cell type enhanced, 15.7 nCPM)
- LNP1: (cell type enhanced, 47.3 nCPM)
- LORICRIN: (cell type enhanced, 4.8 nCPM)
- LRCH2: (cell type enhanced, 47.1 nCPM)
- LRFN1 (leucine rich repeat and fibronectin type III domain containing 1): (cell type enhanced, 11.0 nCPM)
- LRFN5: (cell type enhanced, 428.2 nCPM)
- LRP3: (cell type enhanced, 25.4 nCPM)
- LRRC39: (cell type enhanced, 90.3 nCPM)
- LRRC4B: (cell type enhanced, 61.6 nCPM)
- LRRC4C: (cell type enhanced, 2107.2 nCPM)
- LRRN3: (cell type enhanced, 121.7 nCPM)
- LRRTM1: (cell type enhanced, 11.3 nCPM)
- LRRTM2: (cell type enhanced, 16.3 nCPM)
- LSAMP: (cell type enhanced, 1905.0 nCPM)
- MAB21L1: (cell type enhanced, 46.9 nCPM)
- MAB21L2: (cell type enhanced, 10.1 nCPM)
- MANEAL: (cell type enhanced, 22.2 nCPM)
- MAP1LC3B2: (cell type enhanced, 22.2 nCPM)
- MAP1LC3C: (cell type enhanced, 1.1 nCPM)
- MAP7D2: (cell type enhanced, 67.2 nCPM)
- MAPK8IP2: (cell type enhanced, 52.0 nCPM)
- MARCHF1: (cell type enhanced, 608.6 nCPM)
- MARCHF11: (cell type enhanced, 125.3 nCPM)
- MARCHF4: (cell type enhanced, 47.7 nCPM)
- MAST1: (cell type enhanced, 150.4 nCPM)
- MCHR1: (cell type enhanced, 1.4 nCPM)
- MCHR2: (cell type enhanced, 6.2 nCPM)
- MDGA1: (cell type enhanced, 48.2 nCPM)
- MDGA2: (cell type enhanced, 1150.8 nCPM)
- MEGF8 (multiple EGF like domains 8): (cell type enhanced, 55.1 nCPM)
- MEIS2: (cell type enhanced, 964.5 nCPM)
- MEIS3 (Meis homeobox 3): (cell type enhanced, 61.6 nCPM)
- MGARP: (cell type enhanced, 59.2 nCPM)
- MGAT3: (cell type enhanced, 52.7 nCPM)
- MGAT5B: (cell type enhanced, 30.5 nCPM)
- MN1: (cell type enhanced, 133.4 nCPM)
- MPPED1: (cell type enhanced, 15.7 nCPM)
- MTMR7 (myotubularin related protein 7): (cell type enhanced, 166.3 nCPM)
- MTUS2: (cell type enhanced, 530.1 nCPM)
- MYT1L: (cell type enhanced, 592.1 nCPM)
- NALF1: (cell type enhanced, 2226.0 nCPM)
- NALF2: (cell type enhanced, 4.1 nCPM)
- NAP1L2: (cell type enhanced, 27.3 nCPM)
- NAP1L3: (cell type enhanced, 40.7 nCPM)
- NAT14: (cell type enhanced, 55.3 nCPM)
- NAV3: (cell type enhanced, 974.5 nCPM)
- NCAM1: (cell type enhanced, 646.1 nCPM)
- NCS1: (cell type enhanced, 69.4 nCPM)
- NDRG4: (cell type enhanced, 105.7 nCPM)
- NEGR1: (cell type enhanced, 1246.0 nCPM)
- NETO2: (cell type enhanced, 78.8 nCPM)
- NEXMIF: (cell type enhanced, 129.1 nCPM)
- NFASC (neurofascin): (cell type enhanced, 212.7 nCPM)
- NHLH2: (cell type enhanced, 5.5 nCPM)
- NIM1K: (cell type enhanced, 67.8 nCPM)
- NKX6-3: (cell type enhanced, 2.8 nCPM)
- NMNAT2: (cell type enhanced, 175.9 nCPM)
- NOVA2 (NOVA alternative splicing regulator 2): (cell type enhanced, 46.1 nCPM)
- NPAS4: (cell type enhanced, 22.3 nCPM)
- NPM2: (cell type enhanced, 47.5 nCPM)
- NPTX1: (group enriched, 31.7 nCPM)
- NPTXR: (cell type enhanced, 26.4 nCPM)
- NREP (neuronal regeneration related protein): (cell type enhanced, 181.8 nCPM)
- NRG2: (cell type enhanced, 191.9 nCPM)
- NRG3: (cell type enhanced, 2551.9 nCPM)
- NRSN1: (cell type enhanced, 92.9 nCPM)
- NRXN2: (cell type enhanced, 219.6 nCPM)
- NRXN3 (neurexin 3): (cell type enhanced, 3686.7 nCPM)
- NSG2: (cell type enhanced, 253.8 nCPM)
- NT5C1A: (cell type enhanced, 8.1 nCPM)
- NTM: (cell type enhanced, 960.7 nCPM)
- NTN5: (cell type enhanced, 7.6 nCPM)
- NTRK3: (cell type enhanced, 246.7 nCPM)
- NWD2: (cell type enhanced, 41.4 nCPM)
- NYAP2: (cell type enhanced, 74.7 nCPM)
- OLFM3: (cell type enhanced, 385.0 nCPM)
- OPCML: (cell type enhanced, 544.9 nCPM)
- OR1L6: (cell type enhanced, 1.4 nCPM)
- OR2AG2 (olfactory receptor family 2 subfamily AG member 2): (cell type enhanced, 2.1 nCPM)
- OR2M4 (olfactory receptor family 2 subfamily M member 4): (cell type enhanced, 2.8 nCPM)
- OR2T12: (cell type enhanced, 2.1 nCPM)
- OSBP2: (cell type enhanced, 230.5 nCPM)
- OVCH1: (cell type enhanced, 31.7 nCPM)
- OXER1: (cell type enhanced, 5.4 nCPM)
- OXR1: (cell type enhanced, 1346.0 nCPM)
- P2RY1: (cell type enhanced, 39.2 nCPM)
- PACSIN1: (group enriched, 133.7 nCPM)
- PAK5 (p21 (RAC1) activated kinase 5): (cell type enhanced, 126.9 nCPM)
- PAPPA: (cell type enhanced, 216.2 nCPM)
- PAPPA2 (pappalysin 2): (cell type enhanced, 100.8 nCPM)
- PAX6: (cell type enhanced, 493.4 nCPM)
- PCBP3: (cell type enhanced, 402.2 nCPM)
- PCDH19: (cell type enhanced, 66.0 nCPM)
- PCDH7: (cell type enhanced, 809.0 nCPM)
- PCDH8 (protocadherin 8): (cell type enhanced, 5.8 nCPM)
- PCLO: (cell type enhanced, 693.1 nCPM)
- PDE3A (phosphodiesterase 3A): (cell type enhanced, 730.9 nCPM)
- PDZD4: (cell type enhanced, 18.1 nCPM)
- PDZD7: (cell type enhanced, 26.9 nCPM)
- PEX5L: (cell type enhanced, 372.7 nCPM)
- PGBD5: (cell type enhanced, 85.9 nCPM)
- PHACTR1: (cell type enhanced, 884.7 nCPM)
- PHACTR3: (cell type enhanced, 238.8 nCPM)
- PHF24: (cell type enhanced, 15.2 nCPM)
- PIANP: (cell type enhanced, 18.0 nCPM)
- PKD1L1: (cell type enhanced, 47.8 nCPM)
- PKIA: (cell type enhanced, 164.8 nCPM)
- PLCB4 (phospholipase C beta 4): (cell type enhanced, 668.2 nCPM)
- PLCH1: (cell type enhanced, 419.3 nCPM)
- PLEKHA6: (cell type enhanced, 272.4 nCPM)
- PLK5: (cell type enhanced, 25.1 nCPM)
- PLPP7 (phospholipid phosphatase 7 (inactive)): (cell type enhanced, 107.4 nCPM)
- PLPPR5: (cell type enhanced, 147.6 nCPM)
- PLXNA2 (plexin A2): (cell type enhanced, 284.7 nCPM)
- PMFBP1: (cell type enhanced, 53.9 nCPM)
- PNMA2: (cell type enhanced, 40.5 nCPM)
- PNMA3: (cell type enhanced, 18.4 nCPM)
- PNMA6A: (cell type enhanced, 34.6 nCPM)
- POU6F2 (POU class 6 homeobox 2): (cell type enhanced, 382.7 nCPM)
- PPFIA2: (cell type enhanced, 1392.7 nCPM)
- PPFIA3: (cell type enhanced, 69.0 nCPM)
- PPFIA4: (cell type enhanced, 50.3 nCPM)
- PRDM13: (cell type enhanced, 2.8 nCPM)
- PRELID3A: (cell type enhanced, 27.8 nCPM)
- PRKCB: (cell type enhanced, 740.9 nCPM)
- PRMT8: (cell type enhanced, 72.5 nCPM)
- PROX2: (cell type enhanced, 5.6 nCPM)
- PRR35: (cell type enhanced, 17.9 nCPM)
- PRRT4: (group enriched, 31.4 nCPM)
- PTCHD1: (cell type enhanced, 45.6 nCPM)
- PTCHD4: (cell type enhanced, 145.7 nCPM)
- PTPRD: (cell type enhanced, 868.8 nCPM)
- PTPRN: (cell type enhanced, 52.2 nCPM)
- PTPRR: (cell type enhanced, 249.4 nCPM)
- PTPRS: (cell type enhanced, 356.9 nCPM)
- PURG: (cell type enhanced, 49.0 nCPM)
- PVALEF: (cell type enhanced, 7.5 nCPM)
- QRFP (pyroglutamylated RFamide peptide): (cell type enhanced, 2.1 nCPM)
- RAB37: (cell type enhanced, 154.6 nCPM)
- RAB3A: (cell type enhanced, 59.0 nCPM)
- RAB3C: (cell type enhanced, 212.4 nCPM)
- RADIL: (cell type enhanced, 69.4 nCPM)
- RALYL (RALY RNA binding protein like): (cell type enhanced, 1337.6 nCPM)
- RAP1GAP: (cell type enhanced, 101.9 nCPM)
- RAPGEF4: (cell type enhanced, 210.0 nCPM)
- RASD2: (cell type enhanced, 9.0 nCPM)
- RASGRF1 (Ras protein specific guanine nucleotide releasing factor 1): (cell type enhanced, 239.7 nCPM)
- RASL10B: (cell type enhanced, 14.5 nCPM)
- RBFOX1: (cell type enhanced, 2565.0 nCPM)
- RBFOX3: (group enriched, 249.0 nCPM)
- RD3L (RD3 like): (cell type enhanced, 73.8 nCPM)
- REEP1: (cell type enhanced, 108.8 nCPM)
- REEP2: (cell type enhanced, 45.1 nCPM)
- RELL2: (cell type enhanced, 25.5 nCPM)
- RELN: (cell type enhanced, 97.4 nCPM)
- RFPL2: (cell type enhanced, 6.6 nCPM)
- RGS4: (cell type enhanced, 44.8 nCPM)
- RGS7BP: (cell type enhanced, 135.0 nCPM)
- RGS8: (cell type enhanced, 107.2 nCPM)
- RHBDL1: (cell type enhanced, 29.4 nCPM)
- RIMKLA: (cell type enhanced, 43.1 nCPM)
- RIMS1: (cell type enhanced, 397.6 nCPM)
- RIMS4: (cell type enhanced, 43.5 nCPM)
- RIPPLY2: (cell type enhanced, 6.2 nCPM)
- RNF157: (cell type enhanced, 131.0 nCPM)
- RNFT2: (cell type enhanced, 50.6 nCPM)
- RORB: (cell type enhanced, 335.1 nCPM)
- RPEL1: (cell type enhanced, 1.4 nCPM)
- RPH3A: (cell type enhanced, 125.9 nCPM)
- RPS6KL1: (cell type enhanced, 55.9 nCPM)
- RUNDC3A: (cell type enhanced, 24.9 nCPM)
- RUNDC3B: (cell type enhanced, 97.6 nCPM)
- RUNX1T1: (cell type enhanced, 325.9 nCPM)
- RYR3: (cell type enhanced, 496.4 nCPM)
- SAMD14: (cell type enhanced, 32.9 nCPM)
- SATL1: (cell type enhanced, 14.7 nCPM)
- SCAI (suppressor of cancer cell invasion): (cell type enhanced, 261.6 nCPM)
- SCAMP5 (secretory carrier membrane protein 5): (cell type enhanced, 124.2 nCPM)
- SCG2: (cell type enhanced, 166.7 nCPM)
- SCN10A: (cell type enhanced, 1.4 nCPM)
- SCN2B: (cell type enhanced, 28.0 nCPM)
- SCN3B: (cell type enhanced, 146.3 nCPM)
- SCN5A: (cell type enhanced, 19.9 nCPM)
- SCN8A: (cell type enhanced, 157.0 nCPM)
- SEC31B: (cell type enhanced, 33.4 nCPM)
- SEMA3G: (cell type enhanced, 8.1 nCPM)
- SEMA6B: (cell type enhanced, 57.6 nCPM)
- SEPTIN3: (cell type enhanced, 22.6 nCPM)
- SEZ6: (cell type enhanced, 70.7 nCPM)
- SEZ6L: (cell type enhanced, 170.0 nCPM)
- SEZ6L2: (cell type enhanced, 141.6 nCPM)
- SH2D5: (cell type enhanced, 3.4 nCPM)
- SH3GL2: (cell type enhanced, 243.1 nCPM)
- SHANK1: (cell type enhanced, 108.1 nCPM)
- SHISA7: (cell type enhanced, 12.0 nCPM)
- SIAH3: (cell type enhanced, 31.3 nCPM)
- SIPA1L3: (cell type enhanced, 1038.7 nCPM)
- SIX3: (group enriched, 115.1 nCPM)
- SLC10A4: (cell type enhanced, 6.9 nCPM)
- SLC12A5: (cell type enhanced, 132.9 nCPM)
- SLC24A2: (cell type enhanced, 396.9 nCPM)
- SLC24A5: (cell type enhanced, 36.1 nCPM)
- SLC29A4: (cell type enhanced, 61.6 nCPM)
- SLC32A1: (group enriched, 55.4 nCPM)
- SLC35F3 (solute carrier family 35 member F3): (cell type enhanced, 183.1 nCPM)
- SLC35F4: (cell type enhanced, 91.2 nCPM)
- SLC4A10: (cell type enhanced, 352.5 nCPM)
- SLC4A8: (cell type enhanced, 206.6 nCPM)
- SLC5A7: (cell type enhanced, 64.9 nCPM)
- SLC6A1: (cell type enhanced, 325.0 nCPM)
- SLC6A11: (cell type enhanced, 121.1 nCPM)
- SLC6A15: (cell type enhanced, 42.2 nCPM)
- SLC6A17: (cell type enhanced, 36.0 nCPM)
- SLC7A14: (cell type enhanced, 54.3 nCPM)
- SLC8A2: (cell type enhanced, 35.0 nCPM)
- SLC8A3: (cell type enhanced, 213.9 nCPM)
- SLC9A5: (cell type enhanced, 28.1 nCPM)
- SLCO5A1: (cell type enhanced, 108.8 nCPM)
- SLIT2: (cell type enhanced, 668.9 nCPM)
- SLITRK3: (cell type enhanced, 4.8 nCPM)
- SNAP25: (cell type enhanced, 482.2 nCPM)
- SNAP91: (cell type enhanced, 328.8 nCPM)
- SNCB: (group enriched, 64.5 nCPM)
- SNPH: (cell type enhanced, 13.7 nCPM)
- SNTG1: (cell type enhanced, 1410.5 nCPM)
- SORCS2: (cell type enhanced, 157.3 nCPM)
- SORCS3: (cell type enhanced, 85.1 nCPM)
- SOX11: (cell type enhanced, 4.6 nCPM)
- SPDYE3: (cell type enhanced, 49.6 nCPM)
- SPESP1-NOX5: (cell type enhanced, 10.1 nCPM)
- SPHKAP (SPHK1 interactor, AKAP domain containing): (group enriched, 218.8 nCPM)
- SPOCK1: (cell type enhanced, 441.3 nCPM)
- SPOCK3: (cell type enhanced, 763.0 nCPM)
- SPRED3: (cell type enhanced, 10.4 nCPM)
- SPRN: (cell type enhanced, 9.5 nCPM)
- SPTBN4: (cell type enhanced, 402.1 nCPM)
- SRGAP3: (cell type enhanced, 897.2 nCPM)
- SRRM3: (cell type enhanced, 403.4 nCPM)
- SRRM4: (cell type enhanced, 956.6 nCPM)
- ST6GAL2: (cell type enhanced, 74.1 nCPM)
- ST6GALNAC5: (cell type enhanced, 206.3 nCPM)
- ST8SIA2: (cell type enhanced, 9.9 nCPM)
- ST8SIA3: (cell type enhanced, 25.9 nCPM)
- ST8SIA5: (cell type enhanced, 47.5 nCPM)
- STK35: (cell type enhanced, 245.4 nCPM)
- STMN2: (cell type enhanced, 74.3 nCPM)
- STMN3: (cell type enhanced, 96.3 nCPM)
- STMN4: (cell type enhanced, 47.9 nCPM)
- STX1B: (cell type enhanced, 71.0 nCPM)
- STXBP1: (cell type enhanced, 250.4 nCPM)
- STXBP5: (cell type enhanced, 692.2 nCPM)
- STXBP5L: (cell type enhanced, 576.4 nCPM)
- SULT4A1: (cell type enhanced, 60.4 nCPM)
- SUSD4: (cell type enhanced, 240.9 nCPM)
- SV2A: (cell type enhanced, 134.1 nCPM)
- SVOP: (cell type enhanced, 56.1 nCPM)
- SYN1 (synapsin I): (cell type enhanced, 16.5 nCPM)
- SYN2: (cell type enhanced, 163.4 nCPM)
- SYNDIG1L (synapse differentiation inducing 1 like): (cell type enhanced, 16.0 nCPM)
- SYNGR3: (cell type enhanced, 9.0 nCPM)
- SYNPR (synaptoporin): (cell type enhanced, 872.1 nCPM)
- SYP: (cell type enhanced, 182.7 nCPM)
- SYT1 (synaptotagmin 1): (cell type enhanced, 2721.0 nCPM)
- SYT12 (synaptotagmin 12): (cell type enhanced, 15.7 nCPM)
- SYT14: (cell type enhanced, 209.8 nCPM)
- SYT16: (cell type enhanced, 75.8 nCPM)
- SYT3: (cell type enhanced, 11.8 nCPM)
- SYT6: (cell type enhanced, 80.5 nCPM)
- SYT7: (cell type enhanced, 98.1 nCPM)
- TACR1: (cell type enhanced, 96.6 nCPM)
- TAFA5: (cell type enhanced, 168.2 nCPM)
- TAGLN3: (cell type enhanced, 100.8 nCPM)
- TBX5: (cell type enhanced, 13.1 nCPM)
- TCEAL5: (cell type enhanced, 28.4 nCPM)
- TCEAL6: (cell type enhanced, 17.6 nCPM)
- TCEAL7 (transcription elongation factor A like 7): (cell type enhanced, 38.3 nCPM)
- TENM1: (cell type enhanced, 437.5 nCPM)
- TENM2: (cell type enhanced, 1215.6 nCPM)
- TENM4: (cell type enhanced, 652.4 nCPM)
- TFAP2A: (cell type enhanced, 175.7 nCPM)
- TFAP2B: (cell type enhanced, 594.4 nCPM)
- TFAP2D: (group enriched, 5.6 nCPM)
- TFAP2E: (cell type enhanced, 70.3 nCPM)
- TMEM121B: (cell type enhanced, 4.1 nCPM)
- TMEM130: (cell type enhanced, 49.9 nCPM)
- TMEM132A: (cell type enhanced, 59.3 nCPM)
- TMEM132B: (cell type enhanced, 172.3 nCPM)
- TMEM132E: (cell type enhanced, 21.5 nCPM)
- TMEM145 (transmembrane protein 145): (cell type enhanced, 81.7 nCPM)
- TMEM151A: (cell type enhanced, 7.6 nCPM)
- TMEM178A: (cell type enhanced, 178.7 nCPM)
- TMEM178B: (cell type enhanced, 728.2 nCPM)
- TMEM196: (cell type enhanced, 80.5 nCPM)
- TMEM200C: (cell type enhanced, 26.7 nCPM)
- TMEM229A: (cell type enhanced, 5.5 nCPM)
- TMEM240: (cell type enhanced, 23.7 nCPM)
- TMEM255A: (cell type enhanced, 26.2 nCPM)
- TMEM266: (cell type enhanced, 73.2 nCPM)
- TMEM271: (cell type enhanced, 10.6 nCPM)
- TMEM59L: (cell type enhanced, 56.6 nCPM)
- TMIE: (cell type enhanced, 5.2 nCPM)
- TMTC1: (cell type enhanced, 390.3 nCPM)
- TNRC6C (trinucleotide repeat containing adaptor 6C): (cell type enhanced, 451.8 nCPM)
- TRAIP: (cell type enhanced, 12.3 nCPM)
- TRIM46: (cell type enhanced, 20.2 nCPM)
- TRIM67: (cell type enhanced, 50.6 nCPM)
- TRIM71 (tripartite motif containing 71): (cell type enhanced, 33.2 nCPM)
- TRIM9: (cell type enhanced, 251.3 nCPM)
- TSPAN7: (cell type enhanced, 154.1 nCPM)
- TTBK1: (cell type enhanced, 24.3 nCPM)
- TTC7B: (cell type enhanced, 261.0 nCPM)
- TTC9B: (cell type enhanced, 28.3 nCPM)
- TUNAR: (cell type enhanced, 23.8 nCPM)
- TVP23A: (cell type enhanced, 32.2 nCPM)
- ULK3: (cell type enhanced, 93.1 nCPM)
- UNC13A: (cell type enhanced, 147.7 nCPM)
- UNC13C (unc-13 homolog C): (cell type enhanced, 800.2 nCPM)
- UNC5A: (cell type enhanced, 47.4 nCPM)
- UNC5B: (cell type enhanced, 83.0 nCPM)
- UNC5D: (cell type enhanced, 393.2 nCPM)
- VAX2: (cell type enhanced, 17.6 nCPM)
- VSNL1: (cell type enhanced, 108.8 nCPM)
- VSTM2A: (cell type enhanced, 7.6 nCPM)
- VSTM2B: (cell type enhanced, 162.9 nCPM)
- VWC2: (cell type enhanced, 133.4 nCPM)
- VWC2L: (cell type enhanced, 51.1 nCPM)
- WNT8A: (cell type enhanced, 2.1 nCPM)
- WSCD2: (cell type enhanced, 96.2 nCPM)
- XKR4: (cell type enhanced, 623.7 nCPM)
- XKR7: (cell type enhanced, 10.5 nCPM)
- YPEL4: (cell type enhanced, 20.8 nCPM)
- ZCCHC18: (cell type enhanced, 4.7 nCPM)
- ZDHHC22: (cell type enhanced, 11.0 nCPM)
- ZFHX2: (cell type enhanced, 81.0 nCPM)
- ZFP37: (cell type enhanced, 26.7 nCPM)
- ZFP69B: (cell type enhanced, 7.0 nCPM)
- ZFR2: (cell type enhanced, 148.9 nCPM)
- ZIM2: (cell type enhanced, 50.7 nCPM)
- ZMAT4: (cell type enhanced, 525.5 nCPM)
- ZNF157: (cell type enhanced, 9.8 nCPM)
- ZNF385C: (cell type enhanced, 26.0 nCPM)
- ZNF385D: (cell type enhanced, 1057.3 nCPM)
- ZNF488: (cell type enhanced, 13.1 nCPM)
- ZNF511-PRAP1 (ZNF511-PRAP1 readthrough): (cell type enhanced, 22.8 nCPM)
- ZNF534: (cell type enhanced, 12.3 nCPM)
- ZNF541: (cell type enhanced, 18.9 nCPM)
- ZNF593OS: (cell type enhanced, 126.4 nCPM)
- ZNF804A: (cell type enhanced, 428.2 nCPM)
